microRNA set: cholesterol efflux
Species: Homo sapiens
Database: miEAA, miRPathDB GO Biological process mature

microRNAs (3):
hsa-miR-1249-3p, hsa-miR-34a-3p, hsa-miR-126-3p
